Organism: Homo sapiens
Source: Harmonizome dataset PFOCR Pathway Figure Associations 2024
Set type: pathway
Association: protein-pathway associations extracted from figures in published literature
Measurement: association by literature curation

Genes (7):
- ADIPOR1 (adiponectin receptor 1)
- APPL1 (adaptor protein, phosphotyrosine interacting with PH domain and leucine zipper 1)
- MTOR (mechanistic target of rapamycin kinase)
- PDK1 (pyruvate dehydrogenase kinase 1)
- RHOB (ras homolog family member B)
- TSC1 (TSC complex subunit 1)
- TSC2 (TSC complex subunit 2)

Gene set: PMC2636986__F1
Adaptor protein containing pleckstrin homology (PH) domain, phosphotyrosine-binding (PTB) domain, and leucine zipper motif (APPL1)-mediated adiponectin and insulin-signaling pathways (Pathway Figure Optical Character Recognition, )
Study: PMC2636986
Link: https://pfocr.wikipathways.org/figures/PMC2636986__F1.html
